Organism: Homo sapiens
Source: Enrichr library ARCHS4 TFs Coexp
Set type: genes whose expression correlates most with the named gene across public RNA-seq samples
Resource: http://amp.pharm.mssm.edu/archs4

Genes (299):
AC016700.6, AC074367.1, ADAM5, AKIRIN2, ALDH1L2, ALMS1, AMN1, AMZ2, ANKRD40, ANO5, ANTXRL, AP000343.1, ARL1, ARMH4, ARSJ, ASPDH, ATP6V1D, BBOX1, BCLAF1P2, BCO2, BLACE, BMP2KL, BOD1L1, BTC, BTRC,
C19orf18, C21orf140, CALM2, CAND2, CC2D1B, CCDC158, CCDC30, CCDC91, CCDC92B, CCSER2, CDC42BPA, CEP57L1, CEP97, CFAP144P1, CFAP61, CFAP99, CFTR, CHP1, CIMIP2C, CINP, CNGA1, CNTN4, COL4A5, CSTPP1, CTA-246H3.8,
CTD-2062A1.2, CTD-2325K12.1, CUL5, DCAF8L2, DCDC2C, DENND4C, DHCR7, DNAJC19P5, DNAJC24, DRC12, DUSP13B, DYNLT3, E2F2, E2F8, EFCAB7, EGLN3, ELL2, ENO3, EPB41L1, EPG5, EPHA6, EVI5, FAAP20, FAM111B, FAM86B1,
FAN1, FBXW11P1, FCF1P7, FGF7, FLRT2, FREM3, GLT8D2, GTSF1L, HCFC2, HEPACAM2, HERC2P7, HHATL, HMGB1P47, HMGB3P7, HOMER2, HOXB7, HSPB2, IFT46, IGSF9B, KCNK10, KLHL30, KRT18P63, LAMTOR3, LARP1B, LIMK2,
LNPK, LRFN2, LRP11, LRRC37A11P, LRRC59, LRTOMT, MARCHF3, MARCKS, MARK2P9, MBOAT4, MEGF11, MEIS1, MFN2, MMP7, MMS22L, MRPS21P3, MTCO1P19, MTMR12, MTND6P18, MUC13, MUSK, MVK, MYG1, NEK10, NHS,
NLK, NNAT, NOC2LP2, NPIPA7, NPIPB7, NSUN4, NUDT4B, NUDT4P2, OMA1, OMD, OR2H1, OR7A19P, OR7E28P, OSBPL2, OTOGL, P4HA2, PACC1, PALLD, PAM, PARD3B, PCSK2, PDK4, PEX1, PHB1P19, POLQ,
PPFIA2, PPIEL, PRAMEF1, PRDM2, PRDM5, PRM1, PRM2, PSG10P, PTPN20, R3HDM2, RAD9B, RALGAPA1P1, RBFA, RBM44, RBM5, REV1, RFK, RFX4, RNASEH1P2, RNF148, ROCK1, RP11-108K3.5, RP11-1109M24.13, RP11-12A20.6, RP11-1379J22.7,
RP11-141C7.2, RP11-177A2.5, RP11-210N13.1, RP11-235D19.4, RP11-23J9.6, RP11-244K5.6, RP11-259P15.4, RP11-271C24.3, RP11-281O15.7, RP11-301G23.1, RP11-315D13.1, RP11-325P15.1, RP11-337C18.4, RP11-343C2.10, RP11-34P1.4, RP11-420C9.1, RP11-432M8.5, RP11-439M15.1, RP11-460G11.2, RP11-527L4.9, RP11-530N7.2, RP11-662B19.1, RP11-668G10.2, RP11-680L20.1, RP11-75A9.3,
RP11-793H13.12, RP11-798K23.3, RP11-886H22.1, RP11-98J23.1, RP13-130D24.1, RP3-415N12.1, RP5-1173I20.1, RPGRIP1L, RPS11P6, RPS3AP35, RRP8, RTKN2, RTTN, SAMD15, SETD7, SETP2, SHFL, SHISAL1, SIAH1, SIAH2, SLC35F4, SLC35F6, SLC46A1, SMC2, SMIM13,
SNRPEP3, SNRPGP15, SNTB1, SNX14, SNX27, SNX33, SPATA31A3, SPATA31A6, SPATA31D1, SPATA31D4, SPATA31D5P, SPATA31F2P, SPATA46, SPDYA, SPIDR, SPPL2C, SPRN, STARD13, STX12, SUB1P4, SYNGR4, TAC1, TAFA1, TEX13D, THAP8,
TIPARP, TMCC1, TMEM268, TNFRSF19, TP53BP1, TRIM24, TRIM42, TSPAN7, TSR2, TTC4P1, TTC9, TTLL5, TTR, TYW3, U51561.1, UGGT2, UHRF2, USP34, VCAM1, VEZT, VPS26BP1, VPS41, VPS9D1, VSTM4, WASHC5,
WDR11, WNT5A, WSB2, ZBED8L, ZC3H11A, ZC3H11B, ZMAT3, ZNF124, ZNF280B, ZNF286A, ZNF322, ZNF341, ZNF426, ZNF441, ZNF500, ZNF570, ZNF630, ZNF639, ZNF653, ZNF727, ZNF772, ZSCAN12P1, ZSCAN22, ZWILCH

Gene set: ZNF132 human tf ARCHS4 coexpression
